Organism: Homo sapiens
Source: Rat Genome Database disease ontology annotations
Evidence codes: IAGP association of genotype and phenotype

Genes annotated directly (1):
- KIF4A (kinesin family member 4A): IAGP from ClinVar; IAGP from OMIM; IAGP from ClinVar PMID:25741868; 1 more

Disease: Taurodontism, Microdontia, and Dens Invaginatus
Identifier: DOID:9004617
Synonyms: TMDI
Parent terms: is a Mouth Abnormalities; is a Taurodontism; is a Tooth Abnormalities
